Organism: Gallus gallus
Source: Gene Ontology annotations
Aspect: biological process
Evidence codes: IEA electronic annotation

Genes annotated directly: involved in, IEA (4):
- LOC418701
- LYG4 (lysozyme g4)
- PGLYRP2
- LYG3 (lysozyme g3)

GO term: peptidoglycan catabolic process
The chemical reactions and pathways resulting in the breakdown of peptidoglycans, any of a class of glycoconjugates found in bacterial cell walls and consisting of long glycan strands of alternating residues of beta-(1,4) linked N-acetylglucosamine and N-acetylmuramic acid, cross-linked by short peptides.
Identifier: GO:0009253
Synonyms: murein catabolic process; murein catabolism; peptidoglycan breakdown; peptidoglycan catabolism; peptidoglycan degradation
Parent terms: is a peptidoglycan metabolic process; is a glycosaminoglycan catabolic process
